spermatocyte fusome
Drosophila melanogaster, Alliance of Genome Resources curated wild-type expression

Fusome found in the cytoplasm of the spermatocyte.

Identifier: FBbt:00004937
Parent terms: is a male fusome; part of spermatocyte

Genes expressed here (2):
- alpha-Spec (alpha Spectrin): (spermatogenesis, immunohistochemistry) PMID:15238523
- Fas3 (Fasciclin 3): (spermatogenesis, immunohistochemistry) PMID:15238523
